Organism: Canis lupus familiaris
Source: Gene Ontology annotations
Aspect: biological process
Evidence codes: IEA electronic annotation

Genes annotated directly: involved in, IEA (4):
- NEDD4 (NEDD4 E3 ubiquitin protein ligase)
- NEDD4L (NEDD4 like E3 ubiquitin protein ligase)
- PRKCE (protein kinase C epsilon)
- STK39 (serine/threonine kinase 39)

Further genes annotated to more specific terms (90):
- AFG3L2 (AFG3 like matrix AAA peptidase subunit 2)
- MCUB (mitochondrial calcium uniporter dominant negative subunit beta)
- KCNE3 (potassium voltage-gated channel subfamily E regulatory subunit 3)
- PRNP (prion protein)
- AKAP6 (A-kinase anchoring protein 6)
- KCNIP3 (potassium voltage-gated channel interacting protein 3)
- F2RL3 (F2R like thrombin or trypsin receptor 3)
- KCNIP4 (potassium voltage-gated channel interacting protein 4)
- FXYD7 (FXYD domain containing ion transport regulator 7)
- A0A8I3Q152
- DPP6 (dipeptidyl peptidase like 6)
- RYR2 (ryanodine receptor 2)
- WNK4 (WNK lysine deficient protein kinase 4)
- FKBP1B (FKBP prolyl isomerase 1B)
- KCNAB2 (potassium voltage-gated channel subfamily A regulatory beta subunit 2)
- ISCU (iron-sulfur cluster assembly enzyme)
- SPG7 (SPG7 matrix AAA peptidase subunit, paraplegin)
- KCNG3 (potassium voltage-gated channel modifier subfamily G member 3)
- KCNS2 (potassium voltage-gated channel modifier subfamily S member 2)
- CBARP (CACN subunit beta associated regulatory protein)
- ASPH (aspartate beta-hydroxylase)
- SESTD1 (SEC14 and spectrin domain containing 1)
- CXCL10 (C-X-C motif chemokine ligand 10)
- PTPN3 (protein tyrosine phosphatase non-receptor type 3)
- CACNG1 (calcium voltage-gated channel auxiliary subunit gamma 1)
- COMMD1 (copper metabolism domain containing 1)
- CASQ2 (calsequestrin 2)
- CXCR3 (C-X-C motif chemokine receptor 3)
- CAV1 (caveolin 1)
- KCNAB3 (potassium voltage-gated channel subfamily A regulatory beta subunit 3)
- FXYD4 (FXYD domain containing ion transport regulator 4)
- PLN (phospholamban)
- AMIGO1 (adhesion molecule with Ig like domain 1)
- SELENON (selenoprotein N)
- A0A8I3PNY6
- SCN5A (sodium voltage-gated channel alpha subunit 5)
- KCNH2 (potassium voltage-gated channel subfamily H member 2)
- KCNE2 (potassium voltage-gated channel subfamily E regulatory subunit 2)
- CACNA2D1 (calcium voltage-gated channel auxiliary subunit alpha2delta 1)
- KCNIP2 (potassium voltage-gated channel interacting protein 2)
- UBASH3B (ubiquitin associated and SH3 domain containing B)
- HAMP (hepcidin antimicrobial peptide)
- GPER1 (G protein-coupled estrogen receptor 1)
- LOC119880472 (peptidyl-prolyl cis-trans isomerase FKBP1B)
- A0A8I3MJK1
- DPP10 (dipeptidyl peptidase like 10)
- FKBP1A (FKBP prolyl isomerase 1A)
- CACNA1D (calcium voltage-gated channel subunit alpha1 D)
- FXYD3 (FXYD domain containing ion transport regulator 3)
- KCNQ1 (potassium voltage-gated channel subfamily Q member 1)
- GRM6 (glutamate metabotropic receptor 6)
- KCNAB1 (potassium voltage-gated channel subfamily A regulatory beta subunit 1)
- CAV3 (caveolin 3)
- DLG1 (discs large MAGUK scaffold protein 1)
- DRD1 (dopamine receptor D1)
- SRI (sorcin)
- UCP2 (uncoupling protein 2)
- GNB2 (G protein subunit beta 2)
- HRC (histidine rich calcium binding protein)
- WNK1 (WNK lysine deficient protein kinase 1)
- TRDN (triadin)
- MMP9 (matrix metallopeptidase 9)
- KCNG4 (potassium voltage-gated channel modifier subfamily G member 4)
- F2R (coagulation factor II thrombin receptor)
- FXYD2 (FXYD domain containing ion transport regulator 2)
- PTK2B (protein tyrosine kinase 2 beta)
- KCNIP1 (potassium voltage-gated channel interacting protein 1)
- KCNK16 (potassium two pore domain channel subfamily K member 16)
- NPSR1 (neuropeptide S receptor 1)
- KCNS1 (potassium voltage-gated channel modifier subfamily S member 1)
- P2RX4 (purinergic receptor P2X 4)
- SCN1B (sodium voltage-gated channel beta subunit 1)
- PLCG1 (phospholipase C gamma 1)
- CXCL11 (C-X-C motif chemokine ligand 11)
- SNTA1 (syntrophin alpha 1)
- ATP1B1 (ATPase Na+/K+ transporting subunit beta 1)
- FXYD1 (FXYD domain containing ion transport regulator 1)
- FXYD6 (FXYD domain containing ion transport regulator 6)
- SNCA (synuclein alpha)
- SLC30A1 (solute carrier family 30 member 1)
- RANGRF (RAN guanine nucleotide release factor)
- DIAPH1 (diaphanous related formin 1)
- F2 (coagulation factor II, thrombin)
- KCNE5 (potassium voltage-gated channel subfamily E regulatory subunit 5)
- PDPK1 (3-phosphoinositide dependent protein kinase 1)
- CASQ1 (calsequestrin 1)
- CACNG6 (calcium voltage-gated channel auxiliary subunit gamma 6)
- CD19 (CD19 molecule)
- OSR1 (odd-skipped related transcription factor 1)
- WNK2 (WNK lysine deficient protein kinase 2)

GO term: regulation of monoatomic cation transmembrane transport
Any process that modulates the frequency, rate or extent of cation transmembrane transport.
Identifier: GO:1904062
Parent terms: is a regulation of monoatomic ion transmembrane transport
Regulates: regulates monoatomic cation transmembrane transport
Child terms with annotated genes: regulation of iron ion transmembrane transport (2); regulation of zinc ion transmembrane transport (1); regulation of potassium ion transmembrane transport (30); regulation of sodium ion transmembrane transport (20); regulation of calcium ion transmembrane transport (45); negative regulation of cation transmembrane transport (19); positive regulation of cation transmembrane transport (37)
